Organism: Homo sapiens
Source: ChEA3 tissue library, all tissues
Content: genes co-expressed with the factor in samples of this tissue

Co-expressed genes (300):
FBXL16, FAM163B, ADGRB2, PSD, CAMK2A, KCNH3, KCNJ9, DLG4, SLC17A7, PACSIN1, GRIN1, NPTXR, NCDN, LYNX1, NGEF, SEPTIN5, ASPNAT, PDZD4, NRGN, PRKAR1B, NCS1, GABRA5, B3GAT1, CHRM1, BRSK1,
FAIM2, GABBR1, KCNJ4, MTSS2, HPCA, SNCB, HCN2, CA11, TPPP, JPH3, PHYHIP, KIF5A, ARHGEF25, NDRG2, SLC25A23, PNMA8B, PCDHGC5, PPP2R2C, RAPGEF4, SYP, SYN2, DNM1, CABP1, CHN1, CPLX1,
RPH3A, MGAT5B, MAPK8IP1, THRA, AK5, LGI3, DDN, SLC6A17, OLFM1, SYN1, UNC5A, CALM3, SPTBN4, TMEM151B, STX1A, AGAP2, SLC22A17, CEND1, ASIC4, CASKIN1, ATP2B2, KCNQ2, CCK, CPLX2, PLEKHB1,
RUNDC3A, SNPH, KCNF1, OLFM2, KCNJ10, STX1B, BOP1, VSNL1, SNAP25, ARHGEF4, CADM3, MAP3K10, THY1, CPNE6, GNAO1, MAP1A, PHF24, SCAMP5, TMEM59L, HPCAL4, SYNGR1, CLIP3, SLC12A5, PAQR6, SLC8A2,
GABRD, CHD5, NRXN2, ADAM11, RP5-1187M17.10, ANKRD24, ADORA1, DLGAP3, SOX8, KCNT1, ATP1A3, MAPK8IP2, DLGAP1, UNC13A, CAMK2B, DIRAS1, RIMS3, RAB3A, LMTK3, KIF1A, OLIG1, PCDHGC3, ABCA2, SLC1A2, SULT4A1,
ABHD17AP1, CNTNAP1, RAB6B, IDS, CDK5R2, DAAM2, PIP5K1C, KCNS1, SV2B, RAP1GAP, BSN, GNG7, SLC6A7, AZIN2, ABR, ARNT2, BCL7B, MTHFD1L, ELFN2, PDE2A, TUBG2, PITPNM3, MAPRE3, GDI1, STXBP1,
GPRC5B, VAMP2, MTURN, RASGRF1, ACY3, PPFIA3, SMIM43, KCNA2, TUBB4A, TOLLIP, SLC41A3, TMEM151A, ERO1A, SLC6A1, CDK18, CAMK2N1, SCN2B, NCAPH2, SCD5, MBP, KNDC1, APLP1, ZCCHC24, IQSEC2, NDRG4,
ACAP3, PLGRKT, FAM168A, ATP6V1E2, CLSTN3, TMEM235, DNAJB2, PIANP, PKD1, CADM4, ATN1, PALM, CACNG3, EPB41L1, FBXO41, CSPG5, ADGRL1, BCL2L2, IQSEC3, FAM131B, YWHAH, PTGDS, CLIP2, KLC2, NGB,
TOM1L2, GAS7, PRRT1, SYT1, GIT1, NYAP1, ATP2B3, TMEM179, SNAP91, KIF3C, VXN, APBB1, SPRYD3, ABHD8, IGSF8, CERCAM, ITPKA, TEF, STMN3, NAPB, PRRT2, SMIM2, ASPHD1, CAMKK2, PI4KA,
DOCK3, FBXO2, JPH4, DIRAS2, DGKZ, NSMF, ATP1A2, PLXNB3, GPR37L1, GALNT17, KIFC2, HAPLN4, NPTX1, SRCIN1, TUBGCP3, CTIF, CHST1, OLIG2, ITPK1, KIAA0513, CERS1, NXPH3, AIFM3, TNK2, MPPED1,
HRH3, PDXP, NLGN2, IPO13, RBFOX1, DNAJC6, SLC25A22, PPP3R1, NFIX, SEPTIN4, SPTAN1, PREB, CAMTA2, CRTC1, DRP2, AGAP3, KCNC1, ARF3, WBP2, ENC1, EXTL1, EPHB6, GRIN2A, MAGEA12, ZBTB47,
MTO1, CARNS1, CACNG7, PEX5L, GABBR2, PTPN5, SPATA7, SPRN, ZDHHC22, MAPK4, PRKCZ, DCTN1, ZNF365, MEGF8, CALM1, RNF208, MAPT, ATP1B2, RUSC2, KCTD17, SERPINI1, BAALC, SV2A, TMOD2, RTCB

Transcription factor: KCNIP3 (potassium voltage-gated channel interacting protein 3)
